Benign Prostatic Hyperplasia
Homo sapiens, DisGeNET, curated associations

UMLS: C1704272
Class: Disease or Syndrome

Associated genes (4):
- KLK3 (kallikrein related peptidase 3): score 0.40; CTD; 1 papers
- SRD5A2 (steroid 5 alpha-reductase 2): score 0.40; CTD; 1 papers
- FGF7 (fibroblast growth factor 7): score 0.34; CTD; 1 papers
- PRL (prolactin): score 0.32; CTD; 1 papers
